Organism: Homo sapiens
Source: Enrichr library Jensen TISSUES (part 2 of 2)
Set type: genes or proteins expressed in a tissue or cell type
Resource: http://tissues.jensenlab.org/

Genes, continued:
MRPL20, ANAPC11, SRSF3, IPO7, REV1, CHRDL1, TTC19, UBA2, SPAG17, BTBD6, APLNR, PARP10, NTRK2, SHOC2, PCDH11X, PCBP2, VDAC3, COPRS, TEX35, GGACT, POFUT3, PLPP1, CTSH, EIF3CL, BRMS1L,
TAX1BP1, CFB, PRDM11, C12orf76, TBC1D4, NKIRAS2, UBR1, PRPF38A, FXYD1, HMX3, CCDC50, PPP2R5D, ACADVL, C1QA, RPL4, TARBP1, SPAG8, RPS13, TCEAL4, RPS23, SNRNP48, PDIA6, PPP2R5B, ATP1B2, SH3BGRL3,
CIAPIN1, NME1-NME2, A2M, SEC31A, DDX3X, SUGT1, AGXT2, SLC25A6, PRSS23, TIMM17A, LYSMD4, AVPI1, PP2D1, ATF7IP2, SLC5A12, SH3BGRL, KIAA0232, MYH14, SGSM3, ARL8B, SMN1, GLRX2, LAMB1, MCL1, CWC22,
BTBD16, RSL1D1, COPB2, DYNLT3, NEFH, LIN54, TUSC2, IQCC, DPM1, MAT2A, SET, WDR17, SSB, NPHP3, TTYH2, ZFAND2B, KIF23, LRP1, KTN1, ANAPC15, G6PC3, TAPBP, EGFL8, BORCS6, LIPE,
GDI1, CCND2, MARCKS, PTP4A2, FAM50A, TMEM222, KHSRP, LEMD2, ABCA8, RAD21, KIAA1586, SLC7A8, EPM2AIP1, GMPS, CCDC62, PSMB6, SLC25A36, FABP4, ACAP1, ADNP, PFKM, PSMB2, FBXW9, MORF4L2, LAP3,
ABHD3, SCOC, SHISA5, MTARC2, C11ORF48, TMED9, COX4I1, RBM3, HSPBP1, KAT8, CHD6, AMZ2, GSTK1, MARS1, CCT4, HP, ALS2CL, E7EQL1, NDUFA13, TCP1, CNTRL, FAM53C, POLR2A, UFM1, LSMEM2,
B3GNT1, OCSTAMP, SORBS3, CLDN1, DENND4C, RHEB, CRAT, SCAND3, EXOC4, HSPA1B, PAPOLA, ATP5F1D, IRX3, NEFM, OSBPL1A, CCDC9, ENO1, TAF15, CHMP4B, RBBP7, SRSF6, IARS1, COXFA4, ZBED1, PPP1R3B,
CCT8, OGFR, ZNF554, SERINC1, CIDEB, TNS2, FHIT, SEPTIN9, GDPD1, DAZAP2, ITIH5, BZW1, ABLIM1, EIF3G, UBAP1, SYPL1, ELOVL5, ZNF419, TBCB, KDELR2, BCAS1, ABCA13, TIMM13, ABCC1, PLEKHA7,
MAPRE3, SRSF4, DNAJA1, PRELID1, PIP4K2B, PRDX1, EIF1B, YIPF1, RCOR2, KANSL1L, TBC1D8B, LMBRD1, TUBB, SNRPB2, CCDC71, IFT80, PSMB5, GP1BB, MYO7B, CACYBP, FOXP1, PNPT1, EXOSC3, CIAO2A, CSK,
VOPP1, HSP90B1, LSP1, PIGO, TOMM40, MYC, AARS2, XAGE2, RPLP2, DHRS4, UTP23, GAP43, DKC1, C1orf35, TMEM128, ARHGAP10, NAA60, DAG1, SH3RF2, NR2F2, CAT, B3GLCT, GSS, RELN, RBFOX2,
NDRG2, HAGH, HMGA1, KLC1, SNX22, MRPS15, GLG1, FOXO4, UBQLN1, SLC25A51, AGPAT3, GP6, MYL12A, DDX21, CHD8, ANXA6, HPCAL4, NDUFAF5, RPUSD3, POLG, CHMP4A, CEBPB, AP1B1, VDAC2, SPPL2A,
RHD, RPS21, TLN1, TMF1, LARP1B, ADH4, SRSF11, UCP2, STX19, HRNR, TK2, ARGLU1, COTL1, ZFP69, TBC1D14, PCDH12, FAM162B, CAPZB, ADGRF5, NRSN2, LIPM, ANXA5, RPRD2, SYBU, CDC16,
INPP5A, DGKD, PPP6C, HSPA1A, NFAM1, TOR1AIP2, SPG21, NDRG1, PCMT1, DHX9, GPAT4, RPL17-C18orf32, ARHGAP22, CLEC2B, NPR1, PIWIL1, NUDCD1, LGALS1, MYD88, TIRAP, PSMC2, CHURC1-FNTB, WNK2, USP22, USP11,
UBE3A, LMTK3, RFX5, NDFIP1, NUCKS1, TGFBR3, PKIA, MLXIPL, TKT, SPATA16, SULT4A1, KIAA1958, PEX12, GSK3A, RETREG2, GPR153, PRMT9, MGLL, HMGB2, CFAP45, SNX32, C1QB, RNF11, STARD7, ACIN1,
XPO5, REEP5, RPS27A, AK5, NOM1, PPP1R11, ATP8A2, PBX2, MTSS2, DCTN6, CTNNAL1, CAST, SACK1B, AMPD2, CA14, RNF7, TDRD9, MAPK6, GIGYF2, SRFBP1, ST6GAL1, GAB3, CSPP1, FABP7, GET1,
ZNF669, MPC1, LRR1, TBC1D10A, SMS, MAP1B, MRPL18, BEND5, AQP1, NMB, RAB4BP, NUCB1, MYCBP2, NIT1, GPM6B, SLC38A11, H4C9, FGF13, OCIAD1, SFPQ, MYO18B, EMC7, TLK1, DGCR6, CFAP43,
PMP22, ELOB, TMEM59L, CCDC136, TATDN2, OAS3, PRPF3, SEC11C, BNIP2, PNPO, AARS1, SERPING1, PSG1, TMSB4Y, SFRP4, ENSA, RSF1, HSPD1, ADAM32, TMEM68, DDX59, GLP1R, NDUFB10, MEAF6, SBNO2,
FAM111B, FYB1, SLPI, TLE2, OSBP, TMEM117, FBXO34, BUD31, CHORDC1, SFXN5, STOX1, ANO8, RBM42, YBX1, ZFAND5, MTUS1, RPS11, NCAPD3, CD99, NDUFS6, MAP2K3, RPP30, NME4, GRK6, SPRY1,
TMED2, MTRFR, VBP1, KIFBP, HYOU1, PDCL2, MTCH2, FAM184A, DCN, SLC2A1, ZMYND11, FIP1L1, BICRA, LTBP2, DOCK11, ATP6V1B2, SULT1C3, TRAPPC2L, DOCK9, TMSB10, KCNS1, USP47, MRPL28, AP2B1, SMARCA5,
FAM133A, NARS1, ILK, CAGE1, TSPAN13, CENPS-CORT, AMN, KRTAP3-2, DNTTIP1, F3, CSNK2B, SAMD9, ZNF181, IARS2, SCAP, DUSP3, SLC43A3, PLA2G2C, SCAMP2, PSMC3, VPS37C, CNDP2, SNRPG, FLNA, ARID5A,
SLF2, UCHL1, NOP53, MGST3, ORAI3, FAHD2B, OR8J3, MATN2, FEZ2, HDDC2, PREPL, SYT11, SQSTM1, SKA2, WDR6, NAA16, PRPSAP1, SMAP2, IL1RAP, PTAFR, PGAP2, DHRSX, TMX4, MXRA7, SUPT5H,
PPCS, IL17RE, PRNP, RUSC1, PCDH10, DCAF4L1, KDM4B, FSCB, KLK9, SIPA1L2, PIP4K2A, SPG11, RGS18, RGS22, DHFR, SERPINF1, MYH10, RCBTB1, EIF4A2, NAMPTP1, CFAP410, SETD5, ERAP1, PROSER2, ZNF546,
DDB2, TMEM134, DOK1, CPN2, CANX, KIAA0513, FBXL12, NCAPG2, ATP6V0E2, ALDOC, DLD, NT5C2, NBR1, ARHGEF25, SLC4A1, MRPL33, ZNF75A, FUNDC1, TMEM263, TUBB6, TTBK1, PIP, RCN2, EIF3K, THOC2,
RAB31, DPYSL2, CAMTA1, ZNF212, RAB7A, MNT, PRCC, TMED1, UQCR10, POLE3, IMP3, LAMP1, DNAAF5, ZNF91, SEMA6A, VDAC1, TMEM63B, SYT14, CD9, SCGB1C1, ZNF816, RASAL3, SSH1, SLC12A7, SDCBP,
GLT1D1, NEK1, CBX2, RNF167, SEC61B, NGFR, CD2BP2, HMX1, SPATA31G1, PGK1, CRBN, RERE, COX5B, ARPP19, TIGD7, SEC13, RNF10, KCNH6, TSEN15, MYDGF, KIF1B, USP24, SCAF1, COPS9, LARS1,
LAMA2, SLAMF7, NAA50, METTL15, ZNF704, HSPA8, CSRNP1, VWF, HTR6, LEMD3, ISL2, SMOX, PSMA4, PADI1, ADAM9, ZNF76, CD164, PRICKLE2, ZCRB1, ENTR1, PRKAR1B, CRYBG3, PRPH, OAT, RAPGEF3,
EIF5A, ESPN, PSMD10, KLHDC3, KRT8, UBA1, AP2A1, ZNF813, ATP5MC3, PRKAR1A, INF2, TUFM, TAMALIN, CHPF, YWHAZ, EPS15, PHYHIP, PELP1, RPS8, EDIL3, STRA13, FBLN5, CARMIL3, ASPH, HAGHL,
ACTR3, NPRL2, CALU, MYO9B, SLC25A4, UGP2, ANKRD16, AHSA2P, RAB13, EIF4B, UBA52, SANBR, MRPL40, TMEM255A, OR10G7, ARK2C, POTEF, AWAT1, PSMC4, HMGN1, SPATS2L, RFTN1, NCBP2, MAP3K11, H1-0,
CTSD, RAB8A, ZNRF4, HACD2, FTH1, H2BC26, SRP9, HEXB, ITM2B, NHERF1, FERD3L, TOR3A, KCNN4, GADD45GIP1, BAG6, CEBPD, PRR12, KMT5C, AIG1, EIF3H, CIAO2B, ISY1, H2AC25, FLII, TMEM53,
SASH3, SLC26A2, GARS1, PDCD6IP, FBL, SERTAD1, NECAB3, STMN2, TAC1, PRDM4, DTX4, ADCY3, DVL1, TUBA1A, BTN3A3, CHST9, TRUB1, SLCO2A1, SKP1, CKB, DNAJC24, SLC49A4, CHL1, LRRC39, COMMD3,
IGSF5, SDHD, TUBA4A, RNF130, ZNF687, DPP7, MRPS33, CASP8, MAGI3, ARRDC1, MAGED1, SYNPO, SAMD14, MCTP1, ROMO1, STRAP, CSTB, OR52K1, COL27A1, IFNAR2, RGS5, NDUFA1, JPT1, CPSF7, UFD1,
GH2, KGD4, FARSB, RPL15, CENPB, ATP5MF, SPARCL1, ATP13A4, GUCY1A1, PPP1R14A, EIF4A1, CLU, CCNC, XPNPEP3, CCND3, BNC2, VPS4A, CLNK, YBX3, ESYT2, AASDHPPT, RIMBP2, GTF2I, TRIM51, CGAS,
MROH2B, ATP1B3, TBC1D22B, TAP1, VPS26A, RPL10A, PSMD3, ZNF526, TCTN3, DST, MBD1, NOLC1, CCDC117, TIMM8B, SFXN3, MPZ, NPLOC4, HNRNPR, TBCA, MRPL45, PLIN3, GTF2F2, SYVN1, PSMD14, CCNG1,
ARHGAP42, MRPL11, SATL1, NDUFB4, HIF1A, ZMIZ2, COL15A1, UBE2Q1, HERPUD1, EPAS1, PFKFB3, THY1, PSMD13, PGM2, PROS1, MRPS10, NAT9, PPT2, RAB6A, RPS7, HELQ, ATP5PB, NFATC4, TBC1D8, EBAG9,
WDR83OS, PALM2AKAP2, LGALS3, ESCO2, PI4KB, CTSL, NDUFA10, CALM3, HEATR5A, RPS28, IL1R1, HINT1, SRP68, PPP4R3A, CIRBP, COPB1, CZIB, ICAM1, KCTD7, PTPN6, IFI35, GANAB, LASP1, USP7, SLC6A8,
PITPNB, CHAC2, SF3A1, VPS36, OPTN, TMEM123, MMRN2, PLEKHB1, PLCXD1, NET1, FDPS, RETSAT, LZTR1, FUZ, PSME2, PTP4A1, PRKCQ, RAB3GAP2, POU6F2, BCLAF1, ECPAS, PCDHGC4, UBAP2, PLAT, CCT3,
TMEM196, IQSEC2, SREBF2, FKBP15, H1-8, AADAT, ACTR2, ARHGEF10L, PHLDB2, LYSMD1, C1R, MED7, TCF25, MAP2K2, DDHD2, GNL3, APEX1, KDM1B, CTNNA1, CAVIN1, ARMC5, RAC1, LRRC28, LAMA1, YWHAQ,
NUMBL, IDH1, HERC4, SIRT4, IRAK1, FXR2, ZBED10P, FBXO8, UBE2O, PTDSS1, ATP5MJ, LRSAM1, PMF1, THAP4, XRCC5, RAD9A, PLPP7, ATP6V1F, LIMS2, CES1, GRB2, TARS2, FAM8A1, EGR1, NOP10,
MFSD2A, JUND, CNST, ADAR, STEAP3, CPT1A, LRRC59, HORMAD1, SCP2, DSEL, NT5C1B, SEPTIN2, CLK2, CYP2A13, RAB3GAP1, ADRM1, ERP29, ASS1, RSPH10B2, DNAI3, DDIT4, PGRMC1, ENOPH1, TAGLN3, GOT1,
RGS4, ATG3, DHX36, MYCBPAP, PHF6, DRC1, DDX17, CDC14B, G0S2, PELI1, EZH1, TMUB1, HDX, TEX261, DUOX2, R3HDM2, GRTP1, NAMPT, SUGP2, CALCOCO2, SPTBN4, TMPRSS15, H2AZ1, HDAC7, ZNF300,
DNAH17, TMEM14B, AKAP11, ITGB4, MBL2, PON2, JAK1, COX8A, SYT4, SUZ12, MFGE8, CYP51A1, SNX27, RIBC1, ZNF326, CBR1, RPL32, CD74, LARP1, RPL26L1, DDX55, MDH1, CPTP, ZNF768, RIPOR1,
POLR2F, SLC24A4, ARHGEF1, ZNF28, FURIN, ADD3, FKBP4, HNRNPH3, JMJD1C, UQCR11, DUSP26, WSB2, ASAP1, PLS3, R3HCC1, MAN2A2, GDE1, LYPLA1, PKM, IRF3, AHCTF1, MOSPD3, RPL18A, APC2, ZDHHC11,
ARHGEF2, NADK2, SOCS3, SND1, MAN2B2, RHOC, FAM153B, PRX, SDHB, ARSK, PHPT1, ETFB, SIGLEC15, LGALS3BP, ZFYVE16, PDGFC, ADAMTS1, CHST15, SF3B6, CRIP1, MYO5B, ADAMTSL4, PSME1, EEF2, CFH,
MAB21L4, COX6B1, EVPL, PPP6R1, NECAB1, GNAI2, FASN, VAMP2, SF3B1, KDM5C, PRDM15, LIF, U2AF1, ZNF32, SUMO4, PIK3R1, TMEM147, NDUFS3, LSAMP, ZNRF2, NUCLEOLIN, DYDC1, TAFA4, HNRNPK, MYO9A,
COMMD7, IKZF1, AP3S1, RAB11A, ARPC4, CALCA, NDUFS4, S100B, EPHX1, BAG1, RHOT1, EPHB4, TEPSIN, HSP90AB1, CCDC18, FOS, MAP1A, MANF, RPF2, SORBS1, UHMK1, LAMTOR1, DOCK7, RASGRP2, BAHD1,
CASD1, RARRES2, MT3, HCFC1R1, AOC3, SV2C, NEIL1, C3orf18, OS9, IQGAP3, MKRN1, SLCO4C1, RABL3, MINDY3, ZNF354C, LIMCH1, SFSWAP, TSC22D3, GUCA2A, ZNF706, WASF1, GCSH, ARF4, TRAPPC3, FPGS,
SSX1, SCN1B, CPE, MMP25, EPB41L3, TIMP3, SEMA4A, HNRNPDL, KHDRBS2, ITM2C, TRIM38, CYB5R3, SERINC3, PLLP, STOM, ZMYM3, CAPZA1, RAP1GDS1, RPL41, KCNAB2, ATP1A3, LMTK1, UBB, PRUNE2, HECTD1,
CIMIP2C, EIF3I, SDF4, MUC3A, S100A1, TRAM1, STAT5B, PIGP, PAK4, IPO13, MARVELD3, YLPM1, GSTA4, NAB2, ACTR1B, TOLLIP, ANAPC5, PRRC2C, ADI1, NR2C2, TRIP12, MSANTD3-TMEFF1, TRIM63, PMP2, RAB6C,
FAM81B, LIME1, MKRN2, CAPNS1, STK40, OCA2, LIMS1, ADGRG1, ANXA1, TACC1, FANK1, FAM229B, CFAP53, DUS2, GNL1, RAN, PARK7, PDIA5, CPSF2, RPS27L, MRPL3, NUP210L, CHPT1, PPA2, RAB2B,
NDUFB9, PPP4R1, L1CAM, BROX, TMEM150A, PRAM1, CLDN15, KHDRBS1, CCDC92, FHL1, ERI1, ERGIC1, PEA15, WDR13, ATRNL1, BCOR, SLC17A8, RDH11, PTPN18, RABGAP1, ACADS, KLHL9, NFE2L1, TMED10, PRKCA,
RNPS1, CYP2A7, PDLIM1, COL3A1, MON1A, PFDN2, FBXO7, KCNT2, GNG12, RIGI, FAT1, SPRED1, TRIM28, EIF2AK4, SCRN1, MTPN, TIGD6, RAB3IL1, RPL36A, PRRX2, ASL, PRICKLE1, ANKRD13C, RING1, SNTA1,
KEAP1, TCEA1, SLC25A3, INTS3, KIAA0930, EFNB1, CLPX, TMEM43, QSOX1, DUSP22, SPAG9, EGR4, TRIAP1, PRDX5, MAPK8IP3, DPP10, APRT, TTI1, MYRF, PSMD4, CAPN2, CCNI, TFE3, ZNF385A, RPS15,
RAB23, MAST2, ARK2N, EIF3B, PEF1, ADH5, GSTM3, SCN10A, ATP1A2, QNG1, RPS14, GABARAPL2, NONO, BOK, ST14, PHLDB1, CD44, FUT3, CD47, PDIA4, HLA-E, ZNF207, ANKRD30B, EPB41L5, BIRC2,
HSPA12A, NOTCH4, CD46, DDR1, TCF7L1, HOXB3, DNAH6, PNRC2, TSC22D4, KLHDC2, MBOAT7, TOMM70, ELOF1, NPDC1, MAN1A1, RPL18, RGS2, RTRAF, PSMC5, PLOD1, ARF3, MXRA8, METAP1, UBE2V1, RPS18,
PLEKHB2, FXYD6, CXADR, RPL35, MAPRE2, HNRNPUL2, AMMECR1, COX6A1, SRPX, MIA, LRRC47, PPHLN1, NRBP2, CDAN1, MEA1, CFAP300, RPL5, NOP56, RPL14, ZNF823, DYNC2I2, SKIC8, KIF27, LAMB4, SPTAN1,
RIPOR3, PER3, DARS1, FCGRT, HSPA2, ASMTL, RAP1A, SCNM1, NDEL1, GAR1, LCMT1, NSRP1, DDX46, OAZ1, LARP7, WWP1, RTN4, NCOA7, PA2G4, PGAM1, ACYP2, HOXC6, TATDN1, ABCD3, MRPL41,
PPP2CB, ADAMTS3, GABPB2, PSMC1, PIP4K2C, CCDC125, SSR1, CCDC110, ATRAID, ASAP2, NAAA, ZNF641, S100A10, WSB1, MFN2, C1orf198, ZCCHC9, HEY1, ZSCAN22, TEDC1, MCAM, SUDS3, MYBL2, TMEM243, TBL1XR1,
KIF1C, TIMM23B, SEC62, MYL12B, IGFBP5, AP1S3, GLT8D1, PLXNB2, AFTPH, TCEAL3, PDZD9, SARNP, SAT1, CAPRIN1, RPL22, RGCC, GINM1, SFRP5, CREG1, TCOF1, PTK2, MYL6, DRC4, MMADHC, KDM4A,
MAP10, UBL5, AHR, TMEM176B, VPS52, TM2D3, COX6C, GMFB, RCAN1, CLSTN1, SHKBP1, PRSS54, ABHD14B, BEX1, SNRNP200, STX8, NCOR2, SERINC5, BTG2, CAMK2N2, TMA7, FBH1, MRPS23, SEPTIN7, PLAUR,
CNPY4, RPS10, NOTCH2NLA, COPS5, RARS2, CARMIL2, TFDP2, BLVRB, TIGD4, RPS3A, ST6GALNAC2, CNTN4, RAB10, ZNF444, UQCRB, GRB7, NIPAL1, WDR45, KIFAP3, MTHFD1, B2M, MAPK12, SDHAF1, DDAH2, MCCD1,
GPC5, SLC37A3, CLK3, PSMB4, IFITM1, SAPCD1, BMI1, BRWD3, GYG1, LRRC7, DCP2, NFKBIA, ATAT1, AHCYL1, CARS1, SYF2, CD63, PLOD3, TPR, RBM5, DCTN5, FKBP2, PRELP, ZC3H11A, BLOC1S6,
PSMB7, HNRNPH2, CDK5RAP1, ARSG, DIRC1, C16orf78, TERF1, IFI27, CEP20, DPY19L4, ATP5PD, EIF3D, TMEM214, RPL9, ANK3, RNF13, RPS4X, BTN3A1, REPIN1, COX7A1, EIF2B2, FXYD3, COG1, FSTL1, IFI30,
FUS, MYL6B, RNASEK-C17orf49, CALD1, ATP1A1-AS1, PRDX6, DNAJC2, PARP8, ATP5F1B, LDOC1, LMNA, INTS10, ZC3H6, GNA14, EDF1, HS6ST2, NPPA, DEUP1, GALNT2, ZNF511, EEF1A2, ARFGEF3, ALDH9A1, MPHOSPH10, COL16A1,
MLF2, GLMP, RPL10, KLHL38, SLC6A17, ERBB3, PLCL2, ATP6V1D, DAB1, EIF3M, ZNF189, COPS6, SREK1, PRPF6, EML4, MIF, MUS81, C6orf62, FBXW8, PRR13, AGAP3, UNC45A, ARHGAP18, ENDOD1, NPR2,
NDUFB6, ATXN2L, MTMR6, ERG28, APOO, GNG5, STAMBP, MAL, DYNC2LI1, FAM53B, YTHDF2, LIPI, DDX24, C11orf58, DDX49, GCOM1, RGS6, ILF3, CYRIB, ATG4D, ZSWIM5, FCGBP, RPS25, CNN3, GATM,
SRL, TTN, MLEC, ZUP1, MTREX, MFRP, ARHGEF6, GOLGA7, RPN2, TMEM130, SHANK2, IGFBP7, MCCC1, SUN2, AGR3, PPA1, PSMB1, MRC2, DYNC1I2, ZNF786, SP8, ABCB9, ZNF284, LRRC58, USPL1,
RERG, ARL6IP5, ARL6IP4, CELF2, SNAPC5, CHRNB2, ELAVL3, FUBP1, USP48, POC1B, VCY1B, COPZ1, SYCN, XPO1, ZNF678, NDUFB5, ZSCAN29, DECR2, PLTP, BEX4, PSENEN, PAM16, ATP5MG, FAM3D, SNX10,
TSPAN7, KLHL23, ZBTB9, FOXO1, RIOX2, DDHD1, C9orf85, PRKG1, ESYT1, CENPK, ZDHHC5, JUNB, MORF4L1, XPO6, COPA, UQCRFS1, FGF1, C2orf69, TAF6, ANAPC7, CASP9, UBXN11, METTL21A, DERL2, BBC3,
AKIRIN1, CIMIP2A, ZMIZ1, PITPNA, PFDN6, BIVM, CCN2, ECHS1, ARVCF, CCN3, SUPT16H, ZDHHC6, FSCN1, PITPNM1, ETV3, EAF1, SEC11A, ARID5B, SGCE, SNAP25, PKHD1L1, SERPINB12, LACTB, RPL37, KRR1,
RPL6, AZI2, TBK1, ESRRA, SLC38A2, BCL2L13, PCF11, POLR3H, B4GALT4, SLIT2, CFAP97D1, LPL, NIPSNAP1, ZNF331, HP1BP3, RCC1L, ALCAM, TNPO2, GIMAP7, GAS7, THOC7, SHLD2, EHBP1, HCLS1, SPATA9,
LPIN1, HSPA9, TMTC1, CDH19, SLC25A5, TXNDC17, ACP1, ITPRIP, WDR1, MYH9, FBXW11, LSM3, CENPBD1P, DEK, TINF2, CHMP7, TXNDC15, RIMS1, KCTD12, NDUFAB1, MAP4, RMDN3, HRAS, PAN3, IGF2,
UROD, PCBP1, GLUL, YS003, PGRMC2, KIF21A, PTGES3, ZDHHC19, VTI1A, KARS1, CHMP2B, HOXC8, APOL2, EIF4G1, FADS1, CAV2, HMGN4, CEACAM19, CD83, EEF1B2, CLDN5, ARFIP2, ZNF574

Set: Spinal_ganglion
